Disease: congenital stationary night blindness 2A
Species: Xenopus tropicalis
Database: Alliance of Genome Resources disease annotations
Description: A congenital stationary night blindness that has material basis in mutation in the CACNA1F gene on chromosome Xp11.23.
Identifier: DOID:0110871
Synonyms: congenital stationary night blindness 2A, X-linked; congenital stationary night blindness, type 2; congenital stationary night blindness type 2A; CSNB2; CSNB2A; CSNB, incomplete, X-linked
Parent terms: is a congenital stationary night blindness; is a X-linked recessive disease
Evidence codes: IEA electronic annotation

Associated genes (1):
- cacna1f (calcium channel, voltage-dependent, L type, alpha 1F subunit): implicated via orthology, IEA based on CACNA1F (Hsa), Cacna1f (Mmu)
